# HOOK family

Organism: Homo sapiens
Source: HGNC gene groups

There are three Hook proteins expressed in mammalian cells, characterized by three conserved regions: a globular N-terminal Hook domain, a central coiled-coil domain that drives dimerization and forms a 31-nm helix that aligns along the Arp1 filament, and a divergent, predicted unstructured C-terminal domain thought to mediate cargo binding. References: PMID:30877148, PMID:30702276.

Members (3):
- HOOK1 (hook microtubule tethering protein 1)
- HOOK2 (hook microtubule tethering protein 2)
- HOOK3 (hook microtubule tethering protein 3)

Identifier: HGNC group 3500
Parent terms: subgroup of HOOK domain containing
